transcription factor TFIIIC complex
Macaca mulatta, Gene Ontology annotations

A heterotrimeric transcription factor complex that is involved in regulating transcription from RNA polymerase III (Pol III) promoters. TFIIIC contains three conserved subunits that associate with the proximal Pol III promoter element, and additional subunits that associate with sequence elements downstream of the promoter and are more diverged among species. It also functions as a boundary element to partition genome content into distinct domains outside Pol III promoter regions.

Identifier: GO:0000127
Parent terms: is a RNA polymerase III transcription regulator complex
Aspect: cellular component
Evidence codes: IBA biological aspect of ancestor; IEA electronic annotation

Genes annotated directly: part of, IBA; IEA (6):
GTF3C1 GTF3C2 GTF3C3 GTF3C4 GTF3C5 GTF3C6
